Gene set: mitochondrial calcium ion homeostasis
Species: Homo sapiens
Database: Harmonizome dataset GO Biological Process Annotations 2025
Description: Any process involved in the maintenance of an internal steady state of calcium ions within the cytoplasm of a cell or between mitochondria and their surroundings. (Gene Ontology, GO_0051560)
Link: http://amigo.geneontology.org/amigo/term/GO:0051560
Set type: biological process
Association: gene-biological process associations from curated gene annotations
Measurement: association by literature curation

Genes (20):
AFG3L2, ANXA6, ATP2A1, C19orf12, FATE1, LETM1, MAIP1, MCU, MCUB, MCUR1, MICU1, MICU2, MICU3, PDZD8, RAP1GDS1, SLC25A23, SLC8A3, SLC8B1, SMDT1, TGM2
